microRNA set: positive regulation of cytokine production involved in inflammatory response
Species: Homo sapiens
Database: miEAA, miRPathDB GO Biological process mature

microRNAs (2):
hsa-miR-155-3p, hsa-miR-21-5p
